CLOPAMIDE
Homo sapiens, Probes & Drugs

Targets (7):
- GLA (galactosidase alpha): biochemical pActivity 4.95
- HSD17B10 (hydroxysteroid 17-beta dehydrogenase 10): biochemical pActivity 4.7
- HTT (huntingtin): biochemical pActivity 5.25
- IMPA1 (inositol monophosphatase 1): biochemical pActivity 5.5
- KDM4E (lysine demethylase 4E): biochemical pActivity 4.55
- LMNA (lamin A/C): biochemical pActivity 6.5
- MAPT (microtubule associated protein tau): biochemical pActivity 4.7
